Pathway: Valine biosynthesis
Species: Rattus norvegicus
Database: PANTHER Pathway, Enrichment Map gene sets
Identifier: P02785
Note: members projected from human orthologs

Genes (3):
- Bcat1 (branched chain amino acid transaminase 1)
- Bcat2 (branched chain amino acid transaminase 2)
- Hacl2 (2-hydroxyacyl-CoA lyase 2)
